Gene set: MP_ABNORMAL_FATTY_ACIDS_LEVEL
Species: Mus musculus
Database: MSigDB 2026.2.Mm, Mammalian Phenotype Ontology
Description: any anomaly in the concentration of aliphatic monocarboxylic acids derived from or contained in esterified form in an animal or vegetable fat, oil or wax; natural fatty acids commonly have a chain of 4 to 28 carbons (usually unbranched and even-numbered), which may be saturated or unsaturated
Exact source: MP:0005280

Members (297):
Lgals12 Slc2a4 Foxa2 Rpa1 Hspb3 Bloc1s2 Ift25 Pnpla3 Them5 Insr Tlr4 Fabp7 Pnpla1 Nuak2 Ank2 Inppl1 Pitx3 Ccdc18 Hsd3b7 Zdhhc4 Crebbp C1qtnf1 Dennd5b Ncoa3 Angptl3
Sidt2 Scp2 Mir22 Chd7 Cldn12 Sis Cbl Iigp1c Prkaa2 Nos3 Trmt10a Ppa1 Lipa Sra1 Plscr3 Slc20a1 Ceacam16 Rpn2 Bscl2 Mgll Crhr2 Frrs1 Ndufa1 Cidec Syce1l
Itga8 Osmr Cyp4v3 Dnajc15 Mgat4a Echs1 H1f10 Bcat2 Elovl2 Gck Dgat2 Sdha Dhx30 Il10 Mfsd2a Tgfbr2 Rint1 Apoa2 Pex10 Rnf169 Aldh2 Slc6a3 Pon3 Tpgs2 Pparg
Nfkb1 Bbs12 Ndufs6 C3 Gpam Gt(ROSA)26Sor Snrk Ppard Ankrd26 Tbc1d4 Tigit Acsm3 Cpt1a Map3k1 Hrh1 Atp10a Cidea Kif26b Olah Phyh Dusp1 Mboat7 Cacna2d3 Pycr1 Ap4e1
Ucp1 Adra1b Igf2bp2 Plin1 Angptl8 Zbtb32 Irf8 Abhd15 Gfral Prep Scd1 Elovl4 Acss1 Fam13a Kcnh3 Nucb2 Col18a1 Lpin1 Dnajc9 Hadh Nfkbid Ecscr Slc43a2 Pex7 Ccny
Slc27a1 Abhd5 Fads3 Rfc1 Acot13 Or4m1 Zeb1 Klc2 Resp18 Ralgapa1 Osm Lipe Ffar2 Bco1 Crbn Fads2 Pdk4 Npy1r Otud3 Gfm1 Arrb2 P2ry13 Ncald Neu2 Acot11
Mmut Acot12 Neu4 Foxo1 Mlxipl Polr2h Tyk2 Acsbg1 Elovl6 Dctn4 Krt7 Hadha Pex11a Adck2 Apc Ppm1l Kdm3a Cc2d1b Lacc1 Pex2 Cav1 Agpat2 Mier1 Eci1 Angptl6
Dbn1 Plaat3 Ucp3 Ccdc120 Chn1 Diaph3 Tlr2 Pla2g2d Nadk2 Stat6 Ypel4 Adtrp Cldn19 Prkag2 Ehd2 Ctf1 Cideb Sgms1 Adcyap1 Abcd2 Pex1 Ldlr Cebpb Nsun2 Irs2
Sar1b Stard10 Slc27a5 Decr1 Rarres2 Ppargc1b Plin2 Lpin2 Txnip Csf2 Pde3b Inpp5k Epm2a Dpy19l3 C3ar1 Cd36 Hnf4a Tecr Ppara C1qtnf12 Cyp27a1 Ahsg Ccar2 Mindy1 Zfp637
Acadl Acbd5 Mmp8 Nr1h4 Rock2 Ces1g Plaat1 Lep Pgrmc1 Pklr Ces1d Adipoq Nmu Abcd1 Arv1 Zfp346 Dop1b Dap Fabp4 Cyb5d1 Bmal1 Tbc1d22a Fabp3 Ppil3 Scube3
Ccl2 Snf8 Ncor1 Ska2 Crtc3 Plin5 Msx1 Cavin1 Sec24a Sorbs2 Abcg8 Ccdc80 Lepr Fgl1 Irs1 Mpzl3 Cenpo Emid1 Scd2 Pnpla2 Apol6 Cdk15 Kmt2b Agtrap Slc2a2
Palb2 Lonrf3 Hsd17b4 Asxl1 Actb Amacr G0s2 Gk Lrp6 C1qtnf2 Sgms2 C5ar1 Ap2a2 Acacb Mc4r Hacl1 C2cd5 Dip2b Fgf21 Tnf Lgals7 Hbs1l
